# Adipose-L2-hLEC1

Organism: Homo sapiens
Source: Enrichr library Azimuth 2023
Set type: marker genes of a cell type
Resource: https://azimuth.hubmapconsortium.org/

Genes (9):
- AL357507.1
- CCL21 (C-C motif chemokine ligand 21)
- NRG3 (neuregulin 3)
- PKHD1L1 (PKHD1 like 1)
- PPFIBP1 (PPFIB scaffold protein 1)
- PROX1 (prospero homeobox 1)
- RELN (reelin)
- STOX2 (storkhead box 2)
- TFPI (tissue factor pathway inhibitor)
